Organism: Caenorhabditis elegans
Source: WormEnrichr library RNAi Phenotypes WormBase 2018
Set type: genes associated with a phenotype

Genes (15):
ZK742.4, swsn-1, cel-1, swsn-4, xpo-1, apr-1, mom-2, pbrm-1, ost-1, kin-19, ZK742.6, sld-5, mrps-35, tlf-1, ZK742.3

Gene list: no gut granules WBPhenotype:0000483
